Set: frontal operculum, right
Species: Homo sapiens
Database: Harmonizome dataset Allen Brain Atlas Adult Human Brain Tissue Gene Expression Profiles
Set type: tissue
Association: gene-tissue associations by differential expression of gene across tissues
Measurement: gene expression by microarray

High expression (125):
- CYB5R5 (cytochrome b5 reductase 5 (putative))
- GDE1 (glycerophosphodiester phosphodiesterase 1)
- LEF1-AS1 (LEF1 antisense RNA 1)
- SATB2-AS1 (SATB2 antisense RNA 1)
- FETUB (fetuin B)
- PIK3CG (phosphatidylinositol-4,5-bisphosphate 3-kinase catalytic subunit gamma)
- FAM222A-AS1 (FAM222A antisense RNA 1)
- DTL (denticleless E3 ubiquitin protein ligase adapter)
- H1-6 (H1.6 linker histone, cluster member)
- GSG1 (germ cell associated 1)
- PRDM10-DT (PRDM10 divergent transcript)
- KRT5 (keratin 5)
- CDK1 (cyclin dependent kinase 1)
- ZNF79 (zinc finger protein 79)
- MSX1 (msh homeobox 1)
- SPMAP2 (sperm microtubule associated protein 2)
- MAP10 (microtubule associated protein 10)
- TNNT3 (troponin T3, fast skeletal type)
- LYZL4 (lysozyme like 4)
- PDE6H (phosphodiesterase 6H)
- ARHGEF28 (Rho guanine nucleotide exchange factor 28)
- ZFTA (zinc finger translocation associated)
- VPS37C (VPS37C subunit of ESCRT-I)
- ADTRP (androgen dependent TFPI regulating protein)
- TNFRSF11A (TNF receptor superfamily member 11a)
- MUCL1 (mucin like 1)
- CLDN20 (claudin 20)
- CYP1A1 (cytochrome P450 family 1 subfamily A member 1)
- DORIP1 (dopamine receptor interacting protein 1)
- SPIC (Spi-C transcription factor)
- NUDT4 (nudix hydrolase 4)
- GYPE (glycophorin E (MNS blood group))
- PCARE (photoreceptor cilium actin regulator)
- DMRT3 (doublesex and mab-3 related transcription factor 3)
- ALPL (alkaline phosphatase, biomineralization associated)
- TBC1D32 (TBC1 domain family member 32)
- TMEM143 (transmembrane protein 143)
- HHIPL2 (HHIP like 2)
- TMEM250 (transmembrane protein 250)
- TTTY4B (testis expressed transcript, Y-linked 4B)
- OR5A2 (olfactory receptor family 5 subfamily A member 2)
- FAM110C (family with sequence similarity 110 member C)
- TINAG (tubulointerstitial nephritis antigen)
- SCRT2 (scratch family transcriptional repressor 2)
- KCNK13 (potassium two pore domain channel subfamily K member 13)
- GSTA2 (glutathione S-transferase alpha 2)
- CEBPA-DT (CEBPA divergent transcript)
- PRTN3 (proteinase 3)
- GYPB (glycophorin B (MNS blood group))
- CLPS (colipase)
- YOD1 (YOD1 deubiquitinase)
- NPM3 (nucleophosmin/nucleoplasmin 3)
- FREM3 (FRAS1 related extracellular matrix 3)
- LYPD8 (LY6/PLAUR domain containing 8)
- MAPK11 (mitogen-activated protein kinase 11)
- RPTOR (regulatory associated protein of MTOR complex 1)
- ARHGAP33 (Rho GTPase activating protein 33)
- PRAP1 (proline rich acidic protein 1)
- LINC01140 (long independently transcribed non-coding RNA 1140)
- CTSB (cathepsin B)
- ARFGAP1 (ARF GTPase activating protein 1)
- CFAP157 (cilia and flagella associated protein 157)
- SPDEF (SAM pointed domain containing ETS transcription factor)
- TEX47 (testis expressed 47)
- OSR1 (odd-skipped related transcription factor 1)
- DES (desmin)
- GNB4 (G protein subunit beta 4)
- CD244 (CD244 molecule)
- TBP (TATA-box binding protein)
- BRF2 (BRF2 general transcription factor IIIB subunit)
- SRRD (SRR1 domain containing)
- AQP9 (aquaporin 9)
- C12orf42 (chromosome 12 open reading frame 42)
- NACC1 (nucleus accumbens associated 1)
- FOXM1 (forkhead box M1)
- IZUMO4 (IZUMO family member 4)
- EXD1 (exonuclease 3'-5' domain containing 1)
- C1QL4 (complement C1q like 4)
- PRNP (prion protein (Kanno blood group))
- PGLYRP2 (peptidoglycan recognition protein 2)
- SRR (serine racemase)
- PLXND1 (plexin D1)
- FAM171A2 (family with sequence similarity 171 member A2)
- IQGAP3 (IQ motif containing GTPase activating protein 3)
- AGBL1 (AGBL carboxypeptidase 1)
- ANGPTL1 (angiopoietin like 1)
- RTP1 (receptor transporter protein 1)
- GALNT1 (polypeptide N-acetylgalactosaminyltransferase 1)
- CPZ (carboxypeptidase Z)
- TMEM86A (transmembrane protein 86A)
- SLCO2A1 (solute carrier organic anion transporter family member 2A1)
- MYBPC2 (myosin binding protein C2)
- IGSF23 (immunoglobulin superfamily member 23)
- UMODL1-AS1 (UMODL1 antisense RNA 1)
- LRRC72 (leucine rich repeat containing 72)
- CEP170B (centrosomal protein 170B)
- SPRY1 (sprouty RTK signaling antagonist 1)
- DCSTAMP (dendrocyte expressed seven transmembrane protein)
- PTRH2 (peptidyl-tRNA hydrolase 2)
- STEAP1 (STEAP family member 1)
- AP4S1 (adaptor related protein complex 4 subunit sigma 1)
- TWIST2 (twist family bHLH transcription factor 2)
- FRMPD2 (FERM and PDZ domain containing 2)
- DEFA5 (defensin alpha 5)
- ARG1 (arginase 1)
- PGA3 (pepsinogen A3)
- DDX41 (DEAD-box helicase 41)
- PLN (phospholamban)
- CT47B1 (cancer/testis antigen family 47 member B1)
- PSCA (prostate stem cell antigen)
- ABCG5 (ATP binding cassette subfamily G member 5)
- CCDC68 (coiled-coil domain containing 68)
- NOTUM (notum, palmitoleoyl-protein carboxylesterase)
- ASB2 (ankyrin repeat and SOCS box containing 2)
- MCHR1 (melanin concentrating hormone receptor 1)
- ZFYVE21 (zinc finger FYVE-type containing 21)
- CD72 (CD72 molecule)
- CHIT1 (chitinase 1)
- WNT2 (Wnt family member 2)
- EFCAB3 (EF-hand calcium binding domain 3)
- ZNF575 (zinc finger protein 575)
- PXMP4 (peroxisomal membrane protein 4)
- ANXA1 (annexin A1)
- SOX5 (SRY-box transcription factor 5)
- GPR26 (G protein-coupled receptor 26)

Low expression (396):
LOC728100, QSOX2, RBM12B-AS1, ZAR1, PHC3, NUP188, CR1, JCHAIN, DRC3, NIPAL1, SOAT1, THADA, OR8H2, TEX46, KRTAP4-4, S100A3, WWP1, OR6Q1, BLOC1S5, HCG4B, P2RY8, LENG9, RIPK4, ACCSL, GABRR3,
PLA2G4E, DDX43, DNAAF5, OR4N2, SLC22A20P, MARS2, PTBP1, PARN, PTF1A, AS3MT, SLC10A5, LRIG2, FAM193A, OR5V1, LOC442517, USP29, ZSWIM8, KRTAP11-1, PRIMPOL, POLR3G, NEK9, HEXA-AS1, CROCC, NHSL2, SNAPC3,
PIWIL2, CYSLTR2, LINC01560, RIOK2, BST1, DDX11L2, NR1I3, BORA, ZNF20, GP1BA, POLR1HASP, SKOR1, ZDHHC1, LOC440173, ZNF611, PIAS3, RASL12, SERPINE1, OR10P1, EP400P1, HTR6, CDH26, PLA2R1, PNPLA5, SRY,
TOMM20L, MC5R, NFKBID, PLA2G10, PCSK7, CFAP53, TMEM40, TDRD3, OSGEPL1, DKC1, GPBAR1, PCSK9, SLX4, KLK3, HAND1, GNRHR, AKT1S1, XIRP2, IDO1, OR2C1, M6PR, NUTM2F, OR14C36, ASIC3, CYP4Z2P,
ZKSCAN2, GREB1L, CIMAP2, GOLGA8O, TMEM43, CHAC2, OR51S1, CEP135, LOC100288560, SOX7, PAGE1, FLJ42393, POTED, LCA5L, PCOLCE, NUDT13, PAPOLB, RPS6KB2, RFNG, FKTN, SLC9B1P1, PRR21, HOXB4, MCM9, OR2T34,
CBLB, TMEM220, DDX31, XPO4, TRIM4, APCS, MAB21L3, TTLL2, WNT11, ZNF224, GLO1, OR2T6, PCED1A, NAALADL2, FTSJ3, TNK1, FUT8-AS1, CNTRL, LOC646999, OR2M2, F11R, TTR, CENPQ, ATXN3, LOC729839,
GPR15, CDNF, CEACAM22P, ZNF792, PODN, KRTAP4-2, PAQR7, C1orf210, PCBD2, CCDC136, PLK4, FATE1, LRRC37A17P, KRTAP4-11, SNX29P2, GPX5, RHPN2P1, DHX57, OR6C74, GTF2I, DHX34, LINC00602, MTHFD2L, WASHC2A, SLC50A1,
ACAD11, CNNM3, PFN4, CEP44, ZNF227, SNHG7, LOC100147773, ASB15, FAN1, CWC15, LOC392196, CCT8, DNA2, MIR4453HG, SPAG1, PATJ, ZKSCAN3, CNOT9, LOC340085, GCNT2, GBGT1, TMCO1, DND1, BCL6B, NBPF7P,
VTN, CGB5, LINC01249, HSD17B7P2, NAA16, LINC00997, CLEC12A, ZKSCAN8, SHCBP1, FAM215A, R3HDML, CSF2RB, VWA8, TSSK3, PLEKHA8P1, NVL, HAUS8, MLH3, HNRNPKP3, NEK1, KRTAP5-8, DDX11, VHLL, UNK, ASF1B,
DIXDC1, MAGEB1, KRTAP10-2, CD1B, LOC90834, PTPN7, OR14A16, IP6K2, TNFRSF19, H2AC16, ORAI3, LOC90246, AASDH, HERC2P4, POC5, ZNF800, KCNJ5-AS1, HNRNPA1L2, RAD52, CSDC2, WDR27, PHC1, RWDD4, PCDHGC4, ZBTB5,
THOC1, NRDE2, TRDMT1, CLK1, NGFR, TCEANC, SPRR4, WDR97, HCG27, QNG1, ADAMTSL4-AS1, KRTAP26-1, SFTPA1, OR6C76, PDCD1, CST7, MTERF2, RNF183, SBSN, TRIM47, WFS1, TTK, KRTAP3-1, IRAK2, NAA25,
CFAP97, DRICH1, LOC100128816, SERINC4, HOXD8, RNF217, TP53TG3, UCN3, OR7E91P, LINGO4, ZP1, SNRNP48, CCNA2, DRC12, CEP83-DT, ZNF766, DYTN, ASB9, NKAPP1, WWP2, NMUR1, SAFB2, WDR53, KIF4A, ZNF763,
PSMA2, JPH2, LOC389834, TAS2R9, LOC729088, NFXL1, FAM90A1, KRTCAP3, ACOT12, DLX3, GSTCD, OR2M7, KTI12, PELP1, FGF20, RASSF9, ALPI, SERTAD1, MSR1, MSTO1, BNIPL, ZNF234, LOC100134173, ERI1, ITPRID2,
PRSS55, FLJ13224, AKAP1, CCDC66, KIF11, UCA1, ANKRD34B, CHD1, ZNF195, MRE11, ZMYM6, CAPN10, ACADSB, SRSF5, CD209, CBR4, C8orf74, ZNF510, CGB2, STAC, SCAND2P, MIR1-1HG, FBXL4, RFX5, SCML2,
KRTAP5-9, SMG9, LINC01002, PNP, SPACA6, PLA2G4D, LOC100288798, FLJ45079, LIMD1, NRG4, NPAT, CCR7, ANKRD20A7P, HMGB1, ARHGAP27, C1orf226, ACTRT1, MEIG1, SLIRP-OT1, MPHOSPH10, PIK3R3, LIMK2, LUC7L, TAF3, CECR2,
CRNN, LURAP1, CCDC154, SMARCC1, TPT1-AS1, LOC284009, KCNK5, CATSPERT, FAT2, CPT1B, ZNF688, CCDC81, CARF, ZNF28, PHF1, ERCC5, ADRB3, BEND7, TPRKB, NINL, NAT10
